# Dmrtb1 (DMRT-like family B with proline-rich C-terminal, 1)

Organism: Mus musculus
Source: DoRothEA, low-confidence levels D and E
Confidence scale: A (highest, curated) to E (lowest, predicted from motifs or co-expression)

Confidence E, positive mode of regulation (376):
Pgc, Defa28, Apcs, Defa40, Krt31, Krt34, Asb10, Ccdc33, Actl7a, Tex44, Adam29, Creb3l3, Umod, Hdgfl1, Spmip9, Klk1b11, Rpl10l, Ldhc, Tbc1d21, Abcg8, Akp3, Pglyrp2, Dazl, Slc32a1, Txndc2,
Banf2, Adh7, Klk1, Zic3, Defa36, Lhx3, Klk1b16, Prr30, Tex26, Ppp3r2, 4930558K02Rik, Defa29, Spata16, Pmch, Defa33, Defa26, Fgg, Papolb, Klk1b3, Tnp1, Hapln1, 1700113H08Rik, 4930524B15Rik, Defa38, Myog,
Slco1b2, Trpd52l3, Ccdc54, Ccer1, Csn3, Defa25, Nutm1, Tmem235, Trim15, Mroh2a, Ccdc185, Bpifa1, Smco1, BC051142, Fscb, Pdcl2, Rfx4, Barhl2, Spata31d1c, Spata3, Apoh, Krtap3-2, Krt35, Wt1, Cylc2,
Drc7, Ctxn3, Tex35, CK137956, Fate1, Cntn5, Plppr5, Saa4, Mbl2, Bpifc, Cyp2c55, Krt32, Semg1, Fgb, 4933411K16Rik, Cst9, Gh, Spata31d1a, Zic5, Spem1, Krtap4-7, Unc5d, Tmco5a, Spaca3, Ccdc187,
Ms4a3, Gkn1, Spata31d1b, Reg3a, Actl7b, Klk1b5, Serpina6, Cdx2, Otx2, Rsph6a, Spata31d1d, Krtap1-5, Iqcf1, Slc5a8, Tlx1, Defa37, Cpa5, Fmr1nb, Cetn1, Kash5, Tcl1, Tex38, Adgrg7, Klk1b24, Sall3,
Lipf, Slc25a31, Calml3, Hcn4, Tmigd1, Ceacam15, Defa35, Cimip4, Lelp1, Bmp10, Tex55, Afm, Zpbp, Rnf17, Igfbp1, BC048671, Dnai2, Reg3g, Tuba3a, Ddi1, Hcrt, Guca1a, Hsf5, Lhx1, Tbr1,
Zpbp2, Cstdc2, Reg3d, Tmem132d, 1700020L24Rik, Rbmxl2, Cby2, AY761185, Serpinb12, Mt4, Krt27, Krtap5-2, Prr9, Krt33b, Neurod6, Crh, Dnajb8, Klk1b8, Spaca1, Defa43, Myh7, Marchf11, Krtap8-1, Krtap3-3, D7Ertd443e,
Myod1, Aqp2, Lrrc10, Rnf151, Spmap2, Csn1s1, Sppl2c, Acsbg2, Gk2, Adad1, Gtsf1l, Cacng3, Syngr4, Fshb, Zbbx, Uncx, Srd5a2, Ccdc42, Ppp1r17, Ms4a6c, Pax2, Fetub, Prl, Spata19, Alpi,
Defa30, Hemgn, Ceacam9, Defa22, Spaca4, Casr, Hmgb4, Ms4a6d, Krt33a, Krt82, Il36a, Znrf4, Klk1b26, Defa41, Ubqln3, Slco6d1, Serpinb11, Prm2, Klk1b9, Slc10a2, Slc17a6, Dmrt1, Guca2b, Awat2, Svs3b,
Lypd4, Agxt2, Defa3, Gc, Actrt2, Pdha2, Atp4b, Cmtm2b, Ms4a6b, Pou3f4, Cimip1, Hoxd13, Prodh2, Paqr9, Defa24, 4933402J07Rik, Slc17a4, Apoa1, Odf1, Defa27, Fam163a, Adam2, Apof, Tff1, Cga,
Deup1, Krt25, Shcbp1l, Tktl2, Defa32, Pth, Krtap11-1, Nupr2, Tm4sf5, Atoh1, Gpr6, Cylc1, Abcc12, Krtap3-1, Spaca7, Reg3b, Gapdhs, Alppl2, Klk1b1, Slco6c1, Klk1b27, Fndc8, Plcz1, Sntg1, Sprr4,
Ms4a12, Cd5l, Tmem270, Fezf2, Defa23, Adam30, Defb36, Bpifb2, C8b, Ttc29, Nxph1, Klk1b21, Bpifa3, Hao1, Ccdc70, Tekt1, Defa5, Nr0b1, Slc2a2, Aqp12, Odam, Garin3, Spata22, Sis, Pdilt,
Cacng2, Fam81b, Defa31, Klk1b4, Cmtm2a, Nol4, Syce3, Ddx4, Sohlh1, Defa42, F9, Bpifa5, Spink2, Six6, Otop2, Defa21, Ulbp1, Ccin, Defa2, Fam187b, Lgals7, Tcp11, Apoa5, Nr5a1, Acrv1,
Defa34, Galntl5, Svs3a, Mroh2b, Tshb, Krt75, Serpina11, Myh8, Akap4, Muc17, Chct1, Htr5a, Defa17, Irgc, Ahsg, Defa20, Msmb, Actl9, Kif2b, Serpina7, Capza3, Sbk2, Rbpjl, Cpn1, Dmrtc2,
Pgk2, Cabs1, Otos, Padi3, Foxl2, Marchf10, Lemd1, Slc25a47, Garin5b, Shd, Klk1b22, Ms4a15, Nkx2-3, Spem2, Tbata, Crisp2, Nr1h4, Bod1, Ggt1, C8a, Slc22a6, Morn5, Isx, Tex15, Il1f9,
Defa39
